# positive regulation of endothelial cell-matrix adhesion

Organism: Mus musculus
Source: Gene Ontology annotations
Aspect: biological process
Evidence codes: IDA direct assay; IEA electronic annotation; ISO sequence orthology; ISS sequence or structural similarity

Any process that activates or increases the frequency, rate or extent of endothelial cell-matrix adhesion.

Genes annotated directly (7):
- Rras (RAS oncogene related): involved in, IEA; ISO
- Fut1 (fucosyltransferase 1): involved in, ISS; IEA; ISO
- Fut2b (fucosyltransferase 2B): involved in, ISS
- Rin2 (Ras and Rab interactor 2): involved in, ISO
- Plpp3 (phospholipid phosphatase 3): involved in, IDA (part of endothelial cell) PMID:20123964; IEA; ISO
- Dicer1 (dicer 1, ribonuclease type III): involved in, ISO
- Gfus (GDP-L-fucose synthase): involved in, ISS; IEA; ISO

Identifier: GO:1904906
Synonyms: up regulation of endothelial cell-matrix adhesion; up-regulation of endothelial cell-matrix adhesion; upregulation of endothelial cell-matrix adhesion
Parent terms: is a positive regulation of cell-matrix adhesion; is a regulation of endothelial cell-matrix adhesion
Regulates: positively regulates endothelial cell-matrix adhesion
